Organism: Mus musculus
Source: TFLink, small- and large-scale evidence (part 5 of 5)

Targets, continued:
Smim10l2a, Smim11, Smim12, Smim13, Smim14, Smim17, Smim19, Smim20, Smim22, Smim23, Smim24, Smim26, Smim29, Smim30, Smim31, Smim33, Smim35, Smim41, Smim43, Smim5, Smim7, Smim8, Smlr1, Smn1, Smndc1,
Smo, Smoc1, Smoc2, Smox, Smpd1, Smpd2, Smpd3, Smpd4, Smpd5, Smpdl3a, Smpdl3b, Sms, Smtn, Smtnl1, Smtnl2, Smu1, Smug1, Smurf1, Smurf2, Smyd2, Smyd3, Smyd4, Snai1, Snai2, Snai3,
Snap23, Snap25, Snap29, Snap47, Snap91, Snapc2, Snapc3, Snapc4, Snapc5, Snapin, Snca, Sncaip, Sncb, Sncg, Snd1, Sned1, Snf8, Snhg11, Snhg16, Snip1, Snn, Snorc, Snph, Snrk, Snrnp200,
Snrnp25, Snrnp27, Snrnp35, Snrnp40, Snrnp48, Snrnp70, Snrpa, Snrpa1, Snrpb, Snrpb2, Snrpc, Snrpd1, Snrpd2, Snrpd3, Snrpe, Snrpf, Snrpg, Snrpn, Snta1, Sntb1, Sntb2, Sntg1, Sntg2, Sntn, Snupn,
Snurf, Snw1, Snx1, Snx10, Snx11, Snx12, Snx13, Snx14, Snx15, Snx16, Snx17, Snx18, Snx19, Snx2, Snx20, Snx21, Snx22, Snx24, Snx25, Snx27, Snx29, Snx3, Snx30, Snx31, Snx32,
Snx33, Snx4, Snx5, Snx6, Snx7, Snx8, Snx9, Soat1, Soat2, Sobp, Socs1, Socs2, Socs3, Socs4, Socs5, Socs6, Socs7, Sod1, Sod2, Sod3, Sohlh2, Son, Sorbs2, Sorbs3, Sorcs1,
Sorcs2, Sorcs3, Sord, Sorl1, Sort1, Sos1, Sos2, Sostdc1, Sowaha, Sowahb, Sowahc, Sowahd, Sox1, Sox10, Sox11, Sox12, Sox13, Sox14, Sox15, Sox17, Sox18, Sox21, Sox30, Sox4, Sox5,
Sox6, Sox7, Sox8, Sox9, Sp1, Sp140l2, Sp2, Sp3, Sp4, Sp5, Sp6, Sp7, Sp8, Sp9, Spa17, Spaca1, Spaca3, Spaca4, Spaca6, Spaca7, Spaca7b, Spaca9, Spag1, Spag11, Spag16,
Spag17, Spag4, Spag5, Spag6, Spag7, Spag8, Spag9, Spam1, Sparc, Sparcl1, Spart, Spast, Spata1, Spata13, Spata16, Spata17, Spata18, Spata2, Spata20, Spata21, Spata22, Spata24, Spata2l, Spata3, Spata31d1b,
Spata31d1e, Spata31e2, Spata31e5, Spata32, Spata33, Spata45, Spata6, Spata6l, Spata7, Spatc1, Spats1, Spats2, Spats2l, Spc24, Spc25, Spcs1, Spcs2, Spcs3, Spdef, Spdl1, Spdya, Spdye4b, Specc1, Specc1l, Spef1,
Spef2, Speg, Spesp1, Spg11, Spg21, Spg7, Sphk1, Sphk2, Sphkap, Spi1, Spib, Spic, Spice1, Spidr, Spin1, Spin2c, Spin4, Spindoc, Spink10, Spink12, Spink2, Spink6, Spint1, Spint2, Spint3,
Spire2, Spmap2, Spmap2l, Spmip11, Spmip2, Spmip6, Spmip7, Spmip8, Spn, Spns1, Spns2, Spns3, Spo11, Spocd1, Spock1, Spock2, Spock3, Spon1, Spon2, Spop, Spopl, Spout1, Spp1, Sppl2a, Sppl2b,
Sppl3, Spr, Spred1, Spred2, Spred3, Spring1, Sprn, Sprr2h, Sprtn, Spry1, Spry2, Spry4, Spryd3, Spryd4, Spryd7, Spsb1, Spsb2, Spsb3, Spsb4, Sptan1, Sptb, Sptbn1, Sptbn2, Sptbn4, Sptlc1,
Sptlc2, Sptssa, Sptssb, Spty2d1, Spx, Spz1, Sqle, Sqor, Sqstm1, Sra1, Srbd1, Src, Srcap, Srcin1, Srd5a1, Srd5a2, Srd5a3, Srebf1, Srebf2, Srek1ip1, Srf, Srfbp1, Srgap1, Srgap2, Srgap3,
Srgn, Sri, Srl, Srm, Srp14, Srp19, Srp68, Srp72, Srp9, Srpk1, Srpk2, Srpk3, Srpra, Srprb, Srpx, Srr, Srrd, Srrm1, Srrm2, Srrm3, Srrm4, Srrt, Srsf1, Srsf10, Srsf11,
Srsf12, Srsf2, Srsf3, Srsf4, Srsf5, Srsf6, Srsf7, Srsf9, Srxn1, Ss18, Ss18l1, Ss18l2, Ssb, Ssbp1, Ssbp2, Ssbp3, Ssbp4, Ssc4d, Ssc5d, Ssh1, Ssh2, Ssh3, Ssmem1, Ssna1, Sspn,
Sspo, Ssr1, Ssr2, Ssr3, Ssr4, Ssrp1, Sst, Sstr1, Sstr2, Sstr3, Sstr4, Sstr5, Ssu2, Ssu72, Ssx2ip, St13, St14, St18, St3gal2, St3gal3, St3gal4, St3gal5, St3gal6, St6gal1, St6gal2,
St6galnac1, St6galnac2, St6galnac3, St6galnac4, St6galnac5, St6galnac6, St7, St7l, St8sia1, St8sia2, St8sia3, St8sia4, St8sia5, St8sia6, Stab1, Stac, Stac2, Stac3, Stag1, Stag2, Stag3, Stam, Stam2, Stambp, Stambpl1,
Stap1, Stap2, Stard10, Stard13, Stard3, Stard3nl, Stard4, Stard5, Stard6, Stard7, Stard8, Stard9, Stat3, Stat5a, Stat5b, Stat6, Stau1, Stau2, Stbd1, Stc1, Stc2, Steap1, Steap2, Steap3, Steap4,
Stfa2l1, Stil, Stim1, Stim2, Stimate, Sting1, Stip1, Stk10, Stk11, Stk11ip, Stk16, Stk17b, Stk24, Stk25, Stk26, Stk3, Stk31, Stk32a, Stk32b, Stk32c, Stk33, Stk35, Stk36, Stk38, Stk38l,
Stk39, Stk4, Stk40, Stkld1, Stmn1, Stmn2, Stmn3, Stmn4, Stn1, Stom, Stoml1, Stoml2, Ston1, Ston2, Stox1, Stox2, Stpg1, Stpg2, Stpg3, Stpg4, Stra6, Stra6l, Stra8, Strada, Stradb,
Strap, Strbp, Strc, Strip1, Strip2, Strit1, Strn, Strn3, Strn4, Stt3a, Stt3b, Stum, Stx11, Stx12, Stx16, Stx17, Stx18, Stx1a, Stx1b, Stx2, Stx3, Stx4a, Stx5a, Stx6, Stx7,
Stx8, Stxbp1, Stxbp2, Stxbp3, Stxbp4, Stxbp5, Stxbp5l, Stxbp6, Styk1, Styx, Styxl1, Sub1, Sucla2, Suclg1, Suclg2, Suco, Suds3, Sufu, Sugct, Sugp1, Sugp2, Sugt1, Sulf1, Sulf2, Sult1b1,
Sult1c2, Sult1d1, Sult1e1, Sult2a4, Sult2a6, Sult2b1, Sult3a1, Sult4a1, Sult5a1, Sult6b1, Sumf1, Sumf2, Sumo1, Sumo2, Sumo3, Sun1, Sun2, Sun3, Suox, Supt16, Supt20, Supt3, Supt4a, Supt5, Supt6,
Supt7l, Supv3l1, Surf1, Surf2, Surf4, Surf6, Susd1, Susd3, Susd4, Susd5, Susd6, Suv39h1, Suv39h2, Suz12, Sv2a, Sv2b, Sv2c, Sva, Sval1, Sval2, Svbp, Svep1, Svil, Svip, Svop,
Svopl, Svs3b, Svs5, Swap70, Swi5, Swsap1, Swt1, Sybu, Syce1, Syce2, Syce3, Sycn, Sycp1, Sycp2, Sycp2l, Sycp3, Syde1, Syde2, Syf2, Syk, Sympk, Syn1, Syn2, Syn3, Syna,
Sync, Syncrip, Syndig1, Syndig1l, Syne1, Syne2, Syne3, Syne4, Syngap1, Syngr1, Syngr2, Syngr3, Syngr4, Synj1, Synj2, Synj2bp, Synm, Synpo, Synpo2, Synpo2l, Synpr, Synrg, Syp, Sypl1, Sypl2,
Sys1, Syt1, Syt10, Syt11, Syt12, Syt13, Syt14, Syt15, Syt16, Syt2, Syt3, Syt4, Syt5, Syt6, Syt7, Syt8, Syt9, Sytl2, Sytl4, Syvn1, Szrd1, Szt2, T, Taar7e, Taar8a,
Taar8c, Tab1, Tab2, Tab3, Tac1, Tac2, Tacc1, Tacc2, Tacc3, Taco1, Tacr1, Tacr2, Tacr3, Tacstd2, Tada1, Tada2a, Tada2b, Tada3, Taf10, Taf11, Taf12, Taf13, Taf15, Taf1a, Taf1b,
Taf1c, Taf1d, Taf3, Taf4, Taf4b, Taf5, Taf5l, Taf6, Taf6l, Taf7, Taf7l, Taf7l2, Taf8, Taf9, Taf9b, Tafa1, Tafa2, Tafa3, Tafa4, Tafa5, Tagln, Tagln2, Tagln3, Tal1, Tal2,
Taldo1, Tamalin, Tamm41, Tanc1, Tanc2, Tango2, Tank, Taok1, Taok2, Taok3, Tap1, Tap2, Tapbp, Tapt1, Tarbp1, Tarbp2, Tardbp, Tarm1, Tars1, Tars2, Tars3, Tas1r1, Tas1r2, Tas1r3, Tas2r103,
Tas2r106, Tas2r107, Tas2r117, Tas2r125, Tas2r13, Tas2r16, Tasor, Tasor2, Tasp1, Tatdn1, Tatdn2, Tatdn3, Tax1bp1, Tax1bp3, Taz, Tbata, Tbc1d1, Tbc1d10a, Tbc1d10b, Tbc1d10c, Tbc1d12, Tbc1d13, Tbc1d14, Tbc1d15, Tbc1d16,
Tbc1d17, Tbc1d19, Tbc1d2, Tbc1d20, Tbc1d22a, Tbc1d22b, Tbc1d23, Tbc1d24, Tbc1d25, Tbc1d2b, Tbc1d30, Tbc1d31, Tbc1d32, Tbc1d4, Tbc1d5, Tbc1d7, Tbc1d8, Tbc1d8b, Tbc1d9, Tbc1d9b, Tbca, Tbcb, Tbcc, Tbcd, Tbce,
Tbcel, Tbck, Tbk1, Tbkbp1, Tbl1x, Tbl1xr1, Tbl2, Tbl3, Tbp, Tbpl1, Tbpl2, Tbr1, Tbrg1, Tbrg4, Tbx1, Tbx15, Tbx18, Tbx19, Tbx2, Tbx20, Tbx21, Tbx22, Tbx3, Tbx4, Tbx5,
Tbx6, Tbxa2r, Tbxas1, Tc2n, Tcaf1, Tcaf2, Tcaf3, Tcam1, Tcap, Tcea1, Tcea2, Tcea3, Tceal3, Tceal6, Tceal7, Tceanc, Tceanc2, Tcerg1, Tcerg1l, Tcf12, Tcf15, Tcf19, Tcf20, Tcf21, Tcf24,
Tcf25, Tcf3, Tcf4, Tcf7, Tcf7l2, Tcfl5, Tchh, Tchp, Tcim, Tcirg1, Tcl1, Tcl1b5, Tcn2, Tcof1, Tcp1, Tcp11, Tcp11l1, Tcp11l2, Tcta, Tcte2, Tctn1, Tctn3, Tdg, Tdh, Tdp1,
Tdp2, Tdrd1, Tdrd12, Tdrd3, Tdrd5, Tdrd6, Tdrd7, Tdrd9, Tdrkh, Tdrp, Tead2, Tead3, Tec, Tecpr1, Tecpr2, Tecr, Tecta, Tectb, Tedc1, Tedc2, Teddm1b, Teddm2, Tef, Tefm, Tek,
Tekt1, Tekt2, Tekt3, Tektl1, Telo2, Ten1, Tenm1, Tenm2, Tenm3, Tenm4, Tent2, Tent4a, Tent4b, Tent5a, Tent5b, Tent5c, Tent5d, Tep1, Tepsin, Terb1, Terb2, Terf1, Terf2, Terf2ip, Tert,
Tes, Tesc, Tescl, Tesk1, Tesk2, Tesl2, Tesmin, Tespa1, Tet1, Tet2, Tet3, Tex10, Tex11, Tex12, Tex14, Tex15, Tex19.1, Tex2, Tex21, Tex22, Tex26, Tex261, Tex264, Tex29, Tex30,
Tex35, Tex44, Tex46, Tex52, Tex9, Tfam, Tfap2b, Tfap2c, Tfap2d, Tfap2e, Tfap4, Tfb1m, Tfb2m, Tfcp2, Tfcp2l1, Tfdp1, Tfdp2, Tfe3, Tfeb, Tff2, Tfg, Tfip11, Tfpi, Tfpi2, Tfpt,
Tfr2, Tfrc, Tg, Tgds, Tgfa, Tgfb1, Tgfb1i1, Tgfb2, Tgfb3, Tgfbi, Tgfbr1, Tgfbr2, Tgfbr3, Tgfbr3l, Tgfbrap1, Tgif1, Tgif2, Tgm1, Tgm2, Tgoln1, Tgs1, Tgtp1, Tgtp2, Th, Tha1,
Thada, Thap1, Thap11, Thap12, Thap2, Thap3, Thap4, Thap7, Thbd, Thbs1, Thbs2, Thbs3, Thbs4, Them4, Them6, Them7, Themis, Themis2, Thg1l, Thnsl1, Thnsl2, Thoc1, Thoc2, Thoc2l, Thoc3,
Thoc6, Thoc7, Thop1, Thpo, Thra, Thrap3, Thrb, Thrsp, Thsd1, Thsd4, Thsd7a, Thsd7b, Thtpa, Thumpd1, Thumpd2, Thumpd3, Thy1, Tia1, Tial1, Tiam1, Tiam2, Ticam1, Ticam2, Ticrr, Tie1,
Tifa, Tifab, Tigar, Tigd2, Tigd3, Tigd4, Tigd5, Tigit, Timcc, Timd2, Timd5, Timeless, Timm10, Timm10b, Timm13, Timm17a, Timm17b, Timm21, Timm22, Timm23, Timm29, Timm44, Timm50, Timm8a1, Timm8b,
Timm9, Timmdc1, Timp1, Timp2, Timp3, Timp4, Tinagl1, Tinf2, Tiparp, Tipin, Tiprl, Tirap, Tjap1, Tjp1, Tjp2, Tjp3, Tk1, Tk2, Tktl2, Tlcd1, Tlcd2, Tlcd3a, Tlcd3b, Tlcd4, Tlcd5,
Tldc2, Tle1, Tle2, Tle3, Tle4, Tle5, Tle6, Tlk1, Tlk2, Tll1, Tll2, Tln1, Tlnrd1, Tlr12, Tlr3, Tlr4, Tlr5, Tlr6, Tlx2, Tlx3, Tm2d1, Tm2d2, Tm2d3, Tm4sf1, Tm4sf5,
Tm6sf1, Tm6sf2, Tm7sf2, Tm7sf3, Tm9sf1, Tm9sf2, Tm9sf3, Tm9sf4, Tma16, Tmbim1, Tmbim4, Tmbim6, Tmbim7, Tmc2, Tmc3, Tmc4, Tmc5, Tmc6, Tmc7, Tmc8, Tmcc1, Tmcc2, Tmcc3, Tmco1, Tmco2,
Tmco4, Tmco6, Tmed1, Tmed10, Tmed2, Tmed3, Tmed4, Tmed5, Tmed6, Tmed7, Tmed8, Tmed9, Tmeff1, Tmeff2, Tmem100, Tmem101, Tmem102, Tmem106b, Tmem106c, Tmem107, Tmem108, Tmem109, Tmem11, Tmem114, Tmem115,
Tmem116, Tmem117, Tmem120a, Tmem120b, Tmem121, Tmem121b, Tmem123, Tmem125, Tmem126a, Tmem126b, Tmem127, Tmem128, Tmem129, Tmem130, Tmem131, Tmem131l, Tmem132a, Tmem132b, Tmem132c, Tmem132d, Tmem132e, Tmem135, Tmem138, Tmem139, Tmem140,
Tmem144, Tmem145, Tmem147, Tmem14a, Tmem14c, Tmem150a, Tmem150c, Tmem151a, Tmem151b, Tmem154, Tmem156, Tmem158, Tmem160, Tmem161a, Tmem161b, Tmem163, Tmem164, Tmem165, Tmem167, Tmem167b, Tmem168, Tmem169, Tmem170, Tmem170b, Tmem171,
Tmem174, Tmem175, Tmem176a, Tmem176b, Tmem177, Tmem178, Tmem178b, Tmem179, Tmem179b, Tmem18, Tmem181a, Tmem183a, Tmem184a, Tmem184b, Tmem184c, Tmem185b, Tmem186, Tmem19, Tmem190, Tmem191, Tmem192, Tmem196, Tmem198, Tmem198b, Tmem200a,
Tmem200b, Tmem200c, Tmem201, Tmem203, Tmem205, Tmem208, Tmem209, Tmem210, Tmem212, Tmem214, Tmem215, Tmem216, Tmem217, Tmem218, Tmem219, Tmem220, Tmem221, Tmem222, Tmem223, Tmem229a, Tmem229b, Tmem230, Tmem231, Tmem232, Tmem233,
Tmem234, Tmem235, Tmem237, Tmem239, Tmem240, Tmem242, Tmem243, Tmem245, Tmem247, Tmem248, Tmem25, Tmem253, Tmem255a, Tmem256, Tmem258, Tmem259, Tmem26, Tmem260, Tmem263, Tmem266, Tmem267, Tmem268, Tmem269, Tmem270, Tmem271rt,
Tmem273, Tmem275, Tmem33, Tmem35a, Tmem35b, Tmem37, Tmem38a, Tmem38b, Tmem39a, Tmem39b, Tmem40, Tmem41b, Tmem42, Tmem43, Tmem44, Tmem45a, Tmem45b, Tmem47, Tmem50a, Tmem50b, Tmem51, Tmem52, Tmem53, Tmem54, Tmem59,
Tmem59l, Tmem60, Tmem62, Tmem63a, Tmem63b, Tmem63c, Tmem64, Tmem65, Tmem68, Tmem69, Tmem70, Tmem71, Tmem72, Tmem74, Tmem74b, Tmem79, Tmem80, Tmem81, Tmem82, Tmem86a, Tmem87a, Tmem87b, Tmem88, Tmem89, Tmem8b,
Tmem9, Tmem91, Tmem94, Tmem95, Tmem97, Tmem98, Tmem9b, Tmf1, Tmie, Tmigd3, Tmod1, Tmod2, Tmod3, Tmod4, Tmpo, Tmppe, Tmprss11b, Tmprss11c, Tmprss11g, Tmprss12, Tmprss13, Tmprss2, Tmprss3, Tmprss7, Tmprss9,
Tmsb10, Tmsb15a, Tmsb4x, Tmt1a, Tmtc1, Tmtc2, Tmtc3, Tmtc4, Tmub1, Tmub2, Tmx1, Tmx2, Tmx3, Tmx4, Tnc, Tnf, Tnfaip1, Tnfaip2, Tnfaip3, Tnfaip6, Tnfaip8, Tnfaip8l1, Tnfaip8l2, Tnfaip8l3, Tnfrsf10b,
Tnfrsf11a, Tnfrsf11b, Tnfrsf12a, Tnfrsf13c, Tnfrsf14, Tnfrsf18, Tnfrsf19, Tnfrsf1a, Tnfrsf1b, Tnfrsf21, Tnfrsf23, Tnfrsf25, Tnfrsf8, Tnfrsf9, Tnfsf11, Tnfsf12, Tnfsf13, Tnfsf13b, Tnfsf18, Tnfsf4, Tnfsf9, Tnfsfm13, Tnik, Tnip1, Tnip2,
Tnk1, Tnk2, Tnks, Tnks2, Tnn, Tnnc2, Tnni1, Tnni3, Tnnt1, Tnnt2, Tnnt3, Tnpo1, Tnpo2, Tnpo3, Tnr, Tnrc18, Tnrc6a, Tnrc6b, Tnrc6c, Tns1, Tns2, Tns3, Tns4, Tnxb, Tob1,
Tob2, Toe1, Togaram1, Togaram2, Tollip, Tom1l1, Tom1l2, Tomm20, Tomm20l, Tomm22, Tomm34, Tomm40, Tomm40l, Tomm5, Tomm6, Tomm7, Tomm70a, Top1, Top1mt, Top2a, Top2b, Top3a, Top3b, Top6bl, Topaz1,
Topbp1, Topors, Toporsl, Tor1a, Tor1aip1, Tor1aip2, Tor1b, Tor2a, Tor3a, Tor4a, Tox, Tox2, Tox3, Tox4, Tpbg, Tpbgl, Tpcn1, Tpcn2, Tpd52, Tpd52l1, Tpd52l2, Tpgs1, Tpgs2, Tph1, Tph2,
Tpi1, Tpk1, Tpm1, Tpm2, Tpm3, Tpm3-rs7, Tpm4, Tpmt, Tpo, Tpp1, Tpp2, Tppp, Tppp2, Tppp3, Tpr, Tpra1, Tprg1l, Tprkb, Tprn, Tpsab1, Tpst1, Tpst2, Tpt1, Tra2a, Tra2b,
Trabd, Trabd2b, Tradd, Traf1, Traf2, Traf3, Traf3ip2, Traf3ip3, Traf4, Traf5, Traf6, Traf7, Trafd1, Traip, Traj22, Traj23, Traj27, Traj30, Traj31, Traj37, Traj4, Traj44, Traj45, Traj48, Traj53,
Traj6, Trak1, Trak2, Tram1, Tram1l1, Tram2, Trank1, Trap1, Trappc1, Trappc10, Trappc11, Trappc12, Trappc13, Trappc14, Trappc2, Trappc2b, Trappc2l, Trappc3, Trappc3l, Trappc4, Trappc5, Trappc6a, Trappc8, Trappc9, Trarg1,
Trav13-1, Trav17, Trav18, Trav21-dv12, Trav23, Trav5-1, Trav6-1, Trav8d-1, Trbj2-1, Trbj2-2, Trbj2-3, Trbj2-4, Trbj2-5, Trbj2-7, Trbv1, Trbv12-1, Trbv12-2, Trbv2, Trbv21, Trbv3, Trbv5, Trdmt1, Trdv2-1, Trdv4, Trdv5,
Trem2, Trex1, Trex2, Trf, Trgj3, Trh, Trhde, Triap1, Trib1, Trib2, Trib3, Tril, Trim10, Trim11, Trim13, Trim14, Trim15, Trim16, Trim17, Trim2, Trim23, Trim24, Trim25, Trim26, Trim27,
Trim28, Trim3, Trim30c, Trim32, Trim34a, Trim35, Trim36, Trim37, Trim39, Trim41, Trim44, Trim45, Trim46, Trim47, Trim50, Trim56, Trim58, Trim59, Trim6, Trim60, Trim62, Trim65, Trim67, Trim68, Trim7,
Trim71, Trim72, Trim8, Trim80, Trim9, Triml2, Trio, Triobp, Trip11, Trip12, Trip13, Trip4, Trip6, Trir, Trit1, Trmo, Trmt1, Trmt10a, Trmt10b, Trmt112, Trmt13, Trmt1l, Trmt2a, Trmt2b, Trmt44,
Trmt5, Trmt6, Trmt61a, Trmt9b, Trmu, Trnau1ap, Trnp1, Trnt1, Tro, Troap, Trp53, Trp53bp1, Trp53bp2, Trp53i11, Trp53i13, Trp53inp1, Trp53inp2, Trp53rka, Trp53rkb, Trp73, Trpa1, Trpc1, Trpc3, Trpc4, Trpc4ap,
Trpc5, Trpc6, Trpc7, Trpm1, Trpm2, Trpm3, Trpm4, Trpm5, Trpm6, Trpm7, Trpm8, Trps1, Trpt1, Trpv1, Trpv2, Trpv3, Trpv4, Trpv5, Trrap, Trub1, Trub2, Try10, Try5, Tsacc, Tsc1,
Tsc2, Tsc22d1, Tsc22d2, Tsc22d3, Tsc22d4, Tsen15, Tsen2, Tsen34, Tsen54, Tsfm, Tsg101, Tsga10, Tsga13, Tshb, Tshr, Tshz1, Tshz2, Tshz3, Tsks, Tsku, Tslp, Tsn, Tsnax, Tsnaxip1, Tspan1,
Tspan11, Tspan12, Tspan13, Tspan14, Tspan15, Tspan17, Tspan18, Tspan2, Tspan3, Tspan31, Tspan32, Tspan33, Tspan4, Tspan5, Tspan6, Tspan7, Tspan8, Tspan9, Tspo, Tspo2, Tspoap1, Tspyl1, Tspyl4, Tspyl5, Tsr1,
Tsr2, Tsr3, Tssc4, Tssk3, Tssk6, Tst, Tstd1, Tstd2, Tstd3, Ttbk1, Ttbk2, Ttc1, Ttc13, Ttc14, Ttc16, Ttc17, Ttc19, Ttc21a, Ttc21b, Ttc22, Ttc23, Ttc23l, Ttc24, Ttc27, Ttc28,
Ttc29, Ttc3, Ttc32, Ttc33, Ttc34, Ttc38, Ttc39a, Ttc39b, Ttc39c, Ttc39d, Ttc4, Ttc41, Ttc5, Ttc6, Ttc7, Ttc7b, Ttc8, Ttc9, Ttc9b, Ttc9c, Ttf1, Ttf2, Tti1, Tti2, Ttk,
Ttl, Ttll1, Ttll10, Ttll11, Ttll12, Ttll13, Ttll3, Ttll4, Ttll5, Ttll6, Ttll7, Ttll8, Ttll9, Ttn, Ttpa, Ttpal, Ttyh1, Ttyh2, Ttyh3, Tub, Tuba1a, Tuba1b, Tuba1c, Tuba3a, Tuba4a,
Tuba8, Tubb1, Tubb2a, Tubb2b, Tubb3, Tubb4a, Tubb4b, Tubb5, Tubb6, Tubd1, Tube1, Tubg1, Tubg2, Tubgcp2, Tubgcp3, Tubgcp4, Tubgcp5, Tubgcp6, Tufm, Tuft1, Tulp1, Tulp2, Tulp3, Tulp4, Tunar,
Tusc1, Tusc2, Tusc3, Tut1, Tut4, Tut7, Tvp23a, Tvp23b, Twf1, Twf2, Twist1, Twnk, Twsg1, Txk, Txlna, Txlnb, Txn1, Txn2, Txndc11, Txndc12, Txndc15, Txndc16, Txndc17, Txndc5, Txndc8,
Txndc9, Txnip, Txnl1, Txnl4a, Txnl4b, Txnrd2, Txnrd3, Tyk2, Tymp, Tyms, Tyro3, Tyrp1, Tysnd1, Tyw1, Tyw2, Tyw3, Tyw5, Tzmp1, U2af1, U2af1l4, U2af2, U2surp, U90926, Uaca, Uap1,
Uap1l1, Uba1, Uba2, Uba5, Uba52, Uba6, Uba7, Ubac1, Ubac2, Ubald1, Ubald2, Ubap1, Ubap1l, Ubap2, Ubap2l, Ubash3a, Ubash3b, Ubb, Ubc, Ubd, Ube2a, Ube2b, Ube2c, Ube2d1, Ube2d2a,
Ube2d2b, Ube2d3, Ube2e1, Ube2e2, Ube2e3, Ube2f, Ube2fb, Ube2g1, Ube2g2, Ube2h, Ube2i, Ube2j1, Ube2j2, Ube2k, Ube2l3, Ube2l6, Ube2m, Ube2n, Ube2o, Ube2q1, Ube2q2, Ube2ql1, Ube2r2, Ube2s, Ube2t,
Ube2v1, Ube2v2, Ube2w, Ube2z, Ube3a, Ube3b, Ube3c, Ube3d, Ube4a, Ube4b, Ubfd1, Ubiad1, Ubl3, Ubl4a, Ubl5, Ubl7, Ublcp1, Ubn1, Ubn2, Ubox5, Ubp1, Ubqln1, Ubqln2, Ubqln4, Ubqlnl,
Ubr1, Ubr2, Ubr3, Ubr4, Ubr5, Ubr7, Ubtd2, Ubtfl1, Ubxn1, Ubxn10, Ubxn11, Ubxn2a, Ubxn2b, Ubxn4, Ubxn6, Ubxn7, Ubxn8, Uchl1, Uchl3, Uchl5, Uck1, Uck2, Uckl1, Ucn, Ucp1,
Ucp2, Uevld, Ufd1, Ufl1, Ufm1, Ufsp1, Ufsp2, Ugcg, Ugdh, Uggt1, Uggt2, Ugp2, Ugt1a1, Ugt1a6b, Ugt2b36, Ugt3a1, Ugt8a, Uhmk1, Uhrf1, Uhrf2, Uimc1, Ulbp1, Ulk1, Ulk2, Ulk3,
Ulk4, Umad1, Umod, Umodl1, Umps, Unc119, Unc119b, Unc13a, Unc13b, Unc13d, Unc45a, Unc45b, Unc50, Unc5a, Unc5b, Unc5c, Unc5cl, Unc5d, Unc79, Unc80, Unc93b1, Uncx, Ung, Unk, Unkl,
Uox, Upb1, Upf1, Upf2, Upf3a, Upf3b, Upk1b, Upk2, Upk3a, Upk3bl, Upp1, Upp2, Uqcc1, Uqcc2, Uqcc3, Uqcc4, Uqcc6, Uqcr10, Uqcr11, Uqcrb, Uqcrc1, Uqcrc2, Uqcrfs1, Uqcrh, Uqcrq,
Urad, Urah, Urb1, Urb2, Urgcp, Urm1, Urod, Uros, Usb1, Use1, Usf1, Usf2, Usf3, Ush1c, Ush1g, Ush2a, Ushbp1, Uso1, Usp1, Usp10, Usp11, Usp12, Usp13, Usp14, Usp15,
Usp16, Usp18, Usp19, Usp2, Usp20, Usp21, Usp22, Usp24, Usp25, Usp27x, Usp28, Usp29, Usp3, Usp30, Usp31, Usp32, Usp33, Usp34, Usp35, Usp36, Usp37, Usp38, Usp39, Usp4, Usp40,
Usp42, Usp43, Usp44, Usp45, Usp46, Usp47, Usp48, Usp49, Usp5, Usp51, Usp53, Usp54, Usp6nl, Usp8, Usp9x, Uspl1, Ust, Utf1, Utp11, Utp14a, Utp14b, Utp15, Utp18, Utp20, Utp23,
Utp25, Utp3, Utp4, Utp6, Utrn, Uts2r, Uty, Uvrag, Uvssa, Uxs1, V1ra8, V1rd18, Vac14, Vamp1, Vamp2, Vamp3, Vamp4, Vamp5, Vamp8, Vamp9, Vangl1, Vangl2, Vapa, Vars1, Vars2,
Vash1, Vash2, Vasp, Vat1, Vat1l, Vav1, Vav2, Vav3, Vax1, Vax2, Vcam1, Vcan, Vcf1, Vcl, Vcp, Vcpip1, Vcpkmt, Vdac1, Vdac2, Vdac3, Vdr, Vegfa, Vegfb, Vegfc, Veph1,
Vezf1, Vezt, Vgf, Vgll1, Vgll2, Vgll3, Vgll4, Vhl, Vil1, Vill, Vim, Vinac1, Vipas39, Vipr1, Vipr2, Virma, Vit, Vkorc1, Vkorc1l1, Vldlr, Vma12, Vma21, Vma22, Vmac, Vmn1r1,
Vmn1r172, Vmn1r21, Vmn1r210, Vmn1r213, Vmn1r214, Vmn1r222, Vmn1r224, Vmn1r232, Vmn1r235, Vmn1r237, Vmn1r34, Vmn1r38, Vmn1r4, Vmn1r42, Vmn1r56, Vmn1r57, Vmn1r6, Vmn1r61, Vmn1r64, Vmn1r69, Vmn1r77, Vmn1r89, Vmn2r100, Vmn2r103, Vmn2r111,
Vmn2r18, Vmn2r3, Vmn2r53, Vmn2r56, Vmn2r58, Vmn2r61, Vmn2r66, Vmn2r8, Vmn2r85, Vmn2r88, Vmn2r9, Vmn2r90, Vmn2r99, Vmp1, Vnn1, Vopp1, Vpreb1a, Vps11, Vps13a, Vps13b, Vps13c, Vps13d, Vps16, Vps18, Vps25,
Vps26a, Vps26b, Vps26c, Vps28, Vps29, Vps33a, Vps33b, Vps35, Vps35l, Vps36, Vps37a, Vps37b, Vps37c, Vps37d, Vps39, Vps45, Vps4a, Vps4b, Vps50, Vps51, Vps52, Vps53, Vps54, Vps72, Vps8,
Vps9d1, Vrk1, Vrk2, Vrk3, Vrtn, Vsig10, Vsig2, Vsig8, Vsir, Vsnl1, Vstm2a, Vstm2b, Vstm2l, Vstm4, Vstm5, Vsx1, Vsx2, Vta1, Vtcn1, Vti1a, Vti1b, Vtn, Vwa1, Vwa2, Vwa3a,
Vwa3b, Vwa5a, Vwa5b1, Vwa5b2, Vwa7, Vwa8, Vwc2, Vwc2l, Vwce, Vwf, Vxn, Wac, Wapl, Wars1, Wars2, Was, Wasf1, Wasf2, Washc1, Washc2, Washc3, Washc4, Washc5, Wasl, Wbp1,
Wbp11, Wbp1l, Wbp2, Wbp2nl, Wbp4, Wdcp, Wdfy1, Wdfy2, Wdfy3, Wdhd1, Wdpcp, Wdr1, Wdr11, Wdr12, Wdr13, Wdr17, Wdr18, Wdr19, Wdr20, Wdr24, Wdr25, Wdr26, Wdr27, Wdr3, Wdr31,
Wdr33, Wdr35, Wdr36, Wdr37, Wdr38, Wdr4, Wdr41, Wdr43, Wdr44, Wdr45b, Wdr47, Wdr48, Wdr5, Wdr53, Wdr54, Wdr55, Wdr59, Wdr5b, Wdr6, Wdr62, Wdr64, Wdr7, Wdr70, Wdr72, Wdr73,
Wdr74, Wdr75, Wdr76, Wdr77, Wdr81, Wdr82, Wdr83, Wdr83os, Wdr86, Wdr89, Wdr90, Wdr91, Wdr93, Wdr95, Wdsub1, Wdtc1, Wee1, Wee2, Wfdc1, Wfdc10, Wfdc11, Wfdc13, Wfdc15b, Wfdc2, Wfdc21,
Wfdc3, Wfdc5, Wfdc9, Wfikkn1, Wfikkn2, Wfs1, Whamm, Whr1, Whrn, Wif1, Wipf1, Wipf2, Wipf3, Wipi1, Wipi2, Wiz, Wls, Wnk1, Wnk2, Wnk3, Wnk4, Wnt1, Wnt10a, Wnt10b, Wnt11,
Wnt16, Wnt2, Wnt2b, Wnt3, Wnt3a, Wnt4, Wnt5a, Wnt5b, Wnt6, Wnt7a, Wnt7b, Wnt8a, Wnt8b, Wnt9a, Wnt9b, Wrap53, Wrap73, Wrn, Wrnip1, Wsb1, Wsb2, Wscd1, Wscd2, Wtap, Wtip,
Wwc1, Wwc2, Wwox, Wwp1, Wwp2, Wwtr1, Xab2, Xbp1, Xiap, Xk, Xkr4, Xkr5, Xkr6, Xkr7, Xkr8, Xkr9, Xkrx, Xndc1, Xntrpc, Xpa, Xpc, Xpnpep1, Xpnpep3, Xpo1, Xpo4,
Xpo5, Xpo6, Xpo7, Xpot, Xpr1, Xrcc1, Xrcc2, Xrcc3, Xrcc4, Xrcc5, Xrcc6, Xrn1, Xrn2, Xrra1, Xtbd1, Xxylt1, Xylt1, Xylt2, Yae1d1, Yaf2, Yap1, Yars1, Yars2, Ybey, Ybx1,
Ybx2, Ybx3, Ydjc, Yeats2, Yeats4, Yes1, Yif1a, Yif1b, Yipf1, Yipf2, Yipf3, Yipf5, Yipf6, Yjefn3, Yju2, Yju2b, Ykt6, Ylpm1, Yme1l1, Yod1, Ypel1, Ypel3, Ypel4, Ypel5, Yrdc,
Ythdc1, Ythdc2, Ythdf1, Ythdf2, Ythdf3, Ywhab, Ywhae, Ywhag, Ywhah, Ywhaq, Ywhaz, Yy1, Yy2, Zan, Zap70, Zar1, Zbed3, Zbed4, Zbed6, Zbtb1, Zbtb10, Zbtb11, Zbtb12, Zbtb14, Zbtb16,
Zbtb17, Zbtb18, Zbtb2, Zbtb20, Zbtb21, Zbtb22, Zbtb24, Zbtb25, Zbtb26, Zbtb3, Zbtb33, Zbtb34, Zbtb35, Zbtb37, Zbtb38, Zbtb39, Zbtb4, Zbtb40, Zbtb41, Zbtb42, Zbtb44, Zbtb45, Zbtb46, Zbtb47, Zbtb48,
Zbtb49, Zbtb5, Zbtb6, Zbtb7a, Zbtb7b, Zbtb7c, Zbtb8a, Zbtb8b, Zbtb8os, Zbtb9, Zc2hc1c, Zc3h10, Zc3h11a, Zc3h11d, Zc3h12a, Zc3h12b, Zc3h12c, Zc3h12d, Zc3h13, Zc3h14, Zc3h15, Zc3h18, Zc3h3, Zc3h4, Zc3h6,
Zc3h7a, Zc3h7b, Zc3h8, Zc3hav1, Zc3hav1l, Zc3hc1, Zcchc10, Zcchc12, Zcchc13, Zcchc14, Zcchc17, Zcchc2, Zcchc24, Zcchc3, Zcchc4, Zcchc7, Zcchc8, Zcchc9, Zcrb1, Zcwpw1, Zdbf2, Zdhhc1, Zdhhc11, Zdhhc12, Zdhhc13,
Zdhhc14, Zdhhc16, Zdhhc17, Zdhhc18, Zdhhc19, Zdhhc2, Zdhhc20, Zdhhc21, Zdhhc22, Zdhhc23, Zdhhc24, Zdhhc3, Zdhhc4, Zdhhc5, Zdhhc6, Zdhhc7, Zdhhc8, Zeb1, Zeb2, Zer1, Zfand1, Zfand2a, Zfand2b, Zfand3, Zfand4,
Zfand5, Zfand6, Zfas1, Zfat, Zfc3h1, Zfhx2, Zfhx3, Zfhx4, Zfp1, Zfp1006, Zfp1008, Zfp101, Zfp105, Zfp106, Zfp109, Zfp11, Zfp110, Zfp111, Zfp113, Zfp119a, Zfp119b, Zfp12, Zfp120, Zfp13, Zfp141,
Zfp142, Zfp143, Zfp146, Zfp148, Zfp157, Zfp160, Zfp169, Zfp174, Zfp180, Zfp184, Zfp185, Zfp189, Zfp2, Zfp202, Zfp212, Zfp213, Zfp217, Zfp219, Zfp235, Zfp236, Zfp239, Zfp24, Zfp248, Zfp251, Zfp26,
Zfp260, Zfp263, Zfp266, Zfp27, Zfp275, Zfp276, Zfp277, Zfp28, Zfp280b, Zfp280c, Zfp280d, Zfp281, Zfp282, Zfp286, Zfp287, Zfp292, Zfp296, Zfp3, Zfp316, Zfp318, Zfp319, Zfp322a, Zfp326, Zfp329, Zfp335,
Zfp341, Zfp346, Zfp35, Zfp354a, Zfp354b, Zfp354c, Zfp358, Zfp36, Zfp362, Zfp365, Zfp367, Zfp369, Zfp36l1, Zfp36l2, Zfp37, Zfp382, Zfp383, Zfp384, Zfp385a, Zfp385b, Zfp385c, Zfp386, Zfp395, Zfp397, Zfp398,
Zfp40, Zfp407, Zfp408, Zfp41, Zfp410, Zfp414, Zfp418, Zfp422, Zfp423, Zfp426, Zfp428, Zfp429, Zfp438, Zfp442, Zfp444, Zfp445, Zfp446, Zfp449, Zfp451, Zfp454, Zfp455, Zfp457, Zfp459, Zfp46, Zfp462,
Zfp467, Zfp472, Zfp473, Zfp474, Zfp488, Zfp493, Zfp503, Zfp507, Zfp51, Zfp511, Zfp512, Zfp512b, Zfp513, Zfp516, Zfp518a, Zfp518b, Zfp521, Zfp523, Zfp524, Zfp526, Zfp532, Zfp536, Zfp54, Zfp541, Zfp551,
Zfp553, Zfp558, Zfp560, Zfp566, Zfp568, Zfp57, Zfp574, Zfp575, Zfp579, Zfp580, Zfp583, Zfp59, Zfp592, Zfp593, Zfp593os, Zfp595, Zfp597, Zfp598, Zfp60, Zfp605, Zfp606, Zfp607b, Zfp608, Zfp609, Zfp61,
Zfp612, Zfp616, Zfp617, Zfp618, Zfp619, Zfp62, Zfp622, Zfp623, Zfp628, Zfp629, Zfp637, Zfp638, Zfp639, Zfp64, Zfp641, Zfp644, Zfp646, Zfp648, Zfp65, Zfp652, Zfp653, Zfp655, Zfp658, Zfp661, Zfp663,
Zfp664, Zfp667, Zfp668, Zfp672, Zfp677, Zfp68, Zfp683, Zfp687, Zfp688, Zfp689, Zfp69, Zfp691, Zfp692, Zfp696, Zfp697, Zfp7, Zfp703, Zfp704, Zfp706, Zfp707, Zfp708, Zfp709, Zfp710, Zfp711, Zfp712,
Zfp719, Zfp72, Zfp729a, Zfp738, Zfp74, Zfp740, Zfp746, Zfp747, Zfp747l1, Zfp748, Zfp750, Zfp758, Zfp759, Zfp760, Zfp763, Zfp764, Zfp764l1, Zfp768, Zfp770, Zfp771, Zfp775, Zfp777, Zfp781a, Zfp784, Zfp786,
Zfp787, Zfp788, Zfp790, Zfp791, Zfp799, Zfp800, Zfp804a, Zfp804b, Zfp809, Zfp81, Zfp810, Zfp811, Zfp819, Zfp82, Zfp821, Zfp825, Zfp827, Zfp830, Zfp839, Zfp84, Zfp846, Zfp850, Zfp853, Zfp865, Zfp866,
Zfp867, Zfp868, Zfp87, Zfp871, Zfp874a, Zfp874b, Zfp879, Zfp882, Zfp9, Zfp90, Zfp91, Zfp92, Zfp93, Zfp932, Zfp933, Zfp935, Zfp936, Zfp937, Zfp938, Zfp94, Zfp940, Zfp941, Zfp942, Zfp943, Zfp946,
Zfp947, Zfp948, Zfp949, Zfp950, Zfp952, Zfp953, Zfp954, Zfp956, Zfp958, Zfp959, Zfp960, Zfp961, Zfp963, Zfp974, Zfp975, Zfp982, Zfp983, Zfp984, Zfp985, Zfp988, Zfp989, Zfp990, Zfp994, Zfp995, Zfp998,
Zfpl1, Zfpm1, Zfpm2, Zfr, Zfr2, Zfx, Zfyve1, Zfyve16, Zfyve19, Zfyve21, Zfyve26, Zfyve27, Zfyve28, Zfyve9, Zglp1, Zgpat, Zgrf1, Zhx1, Zhx2, Zhx3, Zic1, Zic3, Zic4, Zic5, Zik1,
Zim1, Zkscan1, Zkscan16, Zkscan17, Zkscan2, Zkscan3, Zkscan4, Zkscan5, Zkscan6, Zkscan7, Zkscan8, Zmat1, Zmat2, Zmat3, Zmat4, Zmat5, Zmiz1, Zmiz2, Zmpste24, Zmym1, Zmym2, Zmym3, Zmym4, Zmym5, Zmym6,
Zmynd10, Zmynd11, Zmynd12, Zmynd15, Zmynd19, Zmynd8, Znfx1, Zng1, Znhit1, Znhit2, Znhit3, Znhit6, Znrd2, Znrf1, Znrf2, Znrf3, Znrf4, Zp1, Zp3, Zp3r, Zpbp, Zpbp2, Zpld2, Zpr1, Zranb1,
Zranb2, Zranb3, Zrsr2, Zrsr2-ps1, Zscan10, Zscan12, Zscan18, Zscan2, Zscan20, Zscan21, Zscan22, Zscan25, Zscan26, Zscan29, Zscan5b, Zswim1, Zswim2, Zswim3, Zswim4, Zswim5, Zswim6, Zswim7, Zswim8, Zswim9, Zup1,
Zw10, Zwilch, Zwint, Zxdc, Zyg11a, Zyg11b, Zyx, Zzef1, Zzz3

Transcription factor: Ezh2 (enhancer of zeste 2 polycomb repressive complex 2 subunit)
